nephrocalcinosis
Mus musculus, Alliance of Genome Resources disease annotations

A condition characterized by calcification of the renal tissue itself. It is usually seen in distal RENAL TUBULAR ACIDOSIS with calcium deposition in the DISTAL KIDNEY TUBULES and the surrounding interstitium. Nephrocalcinosis causes RENAL INSUFFICIENCY.

Identifier: DOID:12679
Synonyms: kidney disorder involving deposition of calcium and oxalate or phosphate in the renal tubules; nephrocalcinoses
Parent terms: is a calcinosis; is a kidney disease
Child terms with annotated genes: amelogenesis imperfecta type 1G (1); SHORT syndrome (1); low molecular weight proteinuria with hypercalciuric nephrocalcinosis (3); midface hypoplasia, hearing impairment, elliptocytosis, and nephrocalcinosis (1)
Evidence codes: IEA electronic annotation; TAS traceable author statement

Associated genes (3):
- Brd4 (bromodomain containing 4): implicated, TAS (Brd4<M1Rvt>) PMID:30830987
- Polg2 (polymerase (DNA directed), gamma 2, accessory subunit): implicated, TAS (Polg2<M1Rvt>) PMID:30395686
- Pth (parathyroid hormone): implicated via orthology, IEA based on Pth (Rno)

Further genes annotated to more specific terms (6):
Fam20a, Ammecr1, Clcn4, Pik3r1, Clcn3, Clcn5
